Organism: Danio rerio
Source: ZFIN single-gene phenotypes, by affected structure or process
Aspect: zebrafish anatomy

Genes whose perturbation gives this phenotype (5):
- mafba (MAF bZIP transcription factor Ba): (cell population proliferation decreased rate) mafba<hzu17/hzu17> ZDB-PUB-211129-55; (apoptotic process increased rate) mafba<hzu17/hzu17> ZDB-PUB-211129-55; (apoptotic process decreased rate) mafba<hzu17/hzu17> ZDB-PUB-211129-55
- sox10 (SRY-box transcription factor 10): (decreased amount) sox10<ci3020/ci3020> ZDB-PUB-250111-4
- aqp1a.1 (aquaporin 1 (Colton blood group) a, tandem duplicate 1): (proton export across plasma membrane decreased process quality) AB + MO1-aqp1a.1 ZDB-PUB-150820-2
- klf4 (KLF transcription factor 4): (decreased amount) WT + MO1-klf4 + MO2-klf4 ZDB-PUB-190402-19; (decreased amount) WT + MO1-klf4 + MO2-klf4 + MO4-tp53 ZDB-PUB-190402-19; (decreased amount) klf4<as32/as32> ZDB-PUB-190402-19
- foxi3a (forkhead box I3a): (mechanosensory lateral line system development decreased process quality) foxi3a<psi68>; um13Tg ZDB-PUB-210421-6

Further genes annotated to more specific terms (23):
apcdd1l asic4b atp2b1a atp6v1aa ca2 ednraa esrra foxi3b fxyd11 gcm2 mib1 notch1a nr3c1 oxt prl rhbg rhcgb slc12a10.2 slc2a13b slc9a3.2 stc1l trpv4 trpv6

Phenotype: ionocyte
Specialized epithelial cells involved in the maintenance of osmotic homeostasis. They are characterized by abundant mitochondria and ion transporters. In amniotes, they are present in the renal system. In freshwater fish, ionocytes in the skin and gills help maintain osmotic homeostasis by absorbing salt from the external environment.
Identifier: ZFA:0005323
Parent terms: is a anatomical entity; is a epithelial cell
Child terms with annotated genes: integument ionocyte (27)
